Gene list: systemic lupus erythematosus
Species: Homo sapiens
Database: Harmonizome dataset DISEASES Curated Gene-Disease Association Evidence Scores
Description: A lupus erythematosus that is an inflammation of connective tissue marked by skin rashes, joint pain and swelling, inflammation of the kidneys and inflammation of the tissue surrounding the heart. (Human Disease Ontology, DOID_9074)
Set type: disease
Association: gene-disease associations by integrating evidence from manual literature curation
Measurement: association by literature curation

Genes (24):
- PDCD1 (programmed cell death 1)
- RIPK1 (receptor interacting serine/threonine kinase 1)
- NCF2 (neutrophil cytosolic factor 2)
- CTLA4 (cytotoxic T-lymphocyte associated protein 4)
- C4A (complement C4A (Chido/Rodgers blood group))
- ITGAM (integrin subunit alpha M)
- TNFAIP3 (TNF alpha induced protein 3)
- XRCC5 (X-ray repair cross complementing 5)
- DNASE1 (deoxyribonuclease 1)
- C4B (complement C4B (Chido/Rodgers blood group))
- TREX1 (three prime repair exonuclease 1)
- CRP (C-reactive protein)
- LTK (leukocyte receptor tyrosine kinase)
- XRCC6 (X-ray repair cross complementing 6)
- DNASE1L3 (deoxyribonuclease 1L3)
- FCGR2B (Fc gamma receptor IIb)
- IRF5 (interferon regulatory factor 5)
- CR2 (complement C3d receptor 2)
- RASGRP1 (RAS guanyl releasing protein 1)
- PTPN22 (protein tyrosine phosphatase non-receptor type 22)
- TLR5 (toll like receptor 5)
- STAT4 (signal transducer and activator of transcription 4)
- BANK1 (B cell scaffold protein with ankyrin repeats 1)
- TNFSF4 (TNF superfamily member 4)
